NONMMUG011688
Mus musculus, miEAA, NPInter mature

microRNAs (9):
mmu-miR-32-5p, mmu-miR-488-3p, mmu-miR-136-5p, mmu-miR-532-5p, mmu-miR-382-5p, mmu-miR-5127, mmu-miR-6539, mmu-miR-25-3p, mmu-miR-367-3p
